Organism: Homo sapiens
Source: Harmonizome dataset DisGeNET Gene-Disease Associations
Set type: disease
Association: gene-disease associations curated from genetic association studies
Measurement: genetic association by data aggregation from genome-wide association and other genetic association studies

Genes (53):
AHSA1 AIMP2 CABIN1 CADM1 COX8A CRK CXCL1 CXCL2 CXCL6 FCGR2A FOLH1 FTSJ1 FTSJ3 GOLGA4 GRAP2 HLA-DRB1 HSPD1 IL10 IL18 IL1B IL4 IL6 ISYNA1 ITGAL ITGB2
LEP MAPK1 MAPK14 MAPK8 MT-CO1 MT-CO2 NOS2 NOS3 NPPB NR3C2 OCLN PKD1 PLA2G1B PLB1 PMP22 POLDIP2 PRKD1 PTGS1 PTGS2 RBM45 RNF19A SELENBP1 SIGLEC14 SIGLEC9 TNF
TUBGCP2 VIM YWHAZ

Gene list: Guillain-Barre Syndrome, Familial
Link: https://www.disgenet.org/browser/0/1/0/C4083008
